Organism: Rattus norvegicus
Source: Gene Ontology annotations
Aspect: cellular component
Evidence codes: IEA electronic annotation; ISO sequence orthology

Genes annotated directly (2):
- Vegfb: part of, ISO
- Vegfc: part of, IEA; ISO

Further genes annotated to more specific terms (8):
Igf1, Igfals, Igfbp3, Igfbp5, Igfbp6, Pdgfa, Pdgfb, Vegfa

GO term: growth factor complex
A protein complex that has growth factor activity.
Identifier: GO:0036454
Parent terms: is a protein-containing complex
Child terms with annotated genes: insulin-like growth factor binding protein complex (5); VEGF-A complex (1); platelet-derived growth factor complex (2)
